# Mesiodens

Organism: Homo sapiens
Source: Human Phenotype Ontology gene annotations

A supernumerary tooth in the midline between the maxillary central incisors.

Genes with this phenotype in their diseases (3):
- CAMTA1 (calmodulin binding transcription activator 1): Non-progressive cerebellar ataxia with intellectual disability (ORPHA:314647, very rare)
- POU4F1 (POU class 4 homeobox 1): Non-progressive cerebellar ataxia with intellectual disability (ORPHA:314647, very rare)
- PUF60 (poly(U) binding splicing factor 60): 8q24.3 microdeletion syndrome (ORPHA:508488, occasional)

Identifier: HP:0011067
Synonyms: Median supernumary tooth; Midline supernumary tooth
Parent terms: is a Supernumerary tooth
